Organism: Homo sapiens
Source: ChEA3 tissue library, other lower GI
Content: genes co-expressed with the factor in samples of this tissue

Co-expressed genes (300):
ANO9, DGAT1, KHK, EPS8L3, CARD10, DHRS11, LMTK1, TMEM150B, CGN, CREB3L3, VILL, PHGR1, MISP, NGEF, C1orf115, NHERF4, ARHGEF16, MICALL2, MYO15B, NHERF1, PLCB3, RAB17, PEPD, PRAP1, MYO1A,
PRKCD, GPRIN2, TMEM82, SLC25A5, TMEM253, EPS8L2, TRIM15, ARHGAP27, HEBP1, RAPGEFL1, PRR15L, FBP1, CDHR2, PTPRH, CDHR5, TKFC, CDC42BPG, ACY3, CHP2, ERICH4, REEP6, DQX1, TNFRSF14, KIFC3, PRKCZ,
DGKQ, TPRN, PPP1R14D, DOK4, MGAT4B, ACADS, PLEKHG6, CDK18, ESRRA, ALS2CL, AMN, NR1I2, SOWAHA, GPR35, GUCD1, ITPKA, AC009014.3, USH1C, MYO7B, HECTD3, MYH14, SMIM24, BAIAP2L2, INAVA, SLC28A1,
KLC4, DDC, CRYL1, PCK2, GNG13, ACSS2, CHAD, LTK, CYP4F12, RPS6KA1, CYP27A1, SLC5A9, ZBTB7B, B3GNT8, MOGAT2, SLC5A11, SCAMP5, NLRP6, HAPLN4, EFHD2, CDX2, IL17RE, EXOC3L4, SMPD3, ADAP1,
GRAMD4, TMEM74B, GNA11, GPT, NPC1L1, ANKRD9, NAGS, KCNK5, ACO2, IGSF23, CIDEB, GATA5, DGKZ, INPP5J, C11orf86, ACOX2, GPD1, EFNA2, MMP15, AKR7A3, CKMT1B, FABP1, SFRP5, TM6SF2, AKR1B10,
URAD, SLC39A5, EPHX2, ACY1, MYO18A, GATA4, CMBL, SLC39A4, GUCA2B, CBR1, GSTA1, PFKFB4, KRT20, AC007325.2, TFF3, TM4SF5, TRAF4, SEPHS2, PTK2B, CLDN23, CLDN15, GSDMB, HKDC1, VDR, PRAG1,
C1QTNF12, LGALS4, SLC6A19, VIL1, CEACAM18, SACK1E, TMPRSS2, S100A14, APOBEC1, CAMK2G, DPEP1, SRC, AKR1C3, DGAT2L7P, TIGD3, PARP12, CYP2D6, MOGAT3, SLC51B, ENTPD6, MIGA2, RBP2, YBX2, ACSS1, CES2,
ENTPD8, CYP2S1, FOXA3, BEGAIN, AQP7, ZG16, ANPEP, MTMR11, ATOH1, ELMO3, SLC2A5, CKMT1A, CBLC, ABCG5, NR0B2, TLDC2, CCL15, MROH6, GDPD2, ABCG8, CASP16P, HNF1A, GGN, APOC3, OGDH,
CTD-2085J24.5, OSGIN1, CAPN13, TSPO2, PLEKHA7, SLC16A5, SSUH2, SLC22A23, MAP3K11, SUCLG1, SDHB, TMEM54, GLTPD2, EXOC3, ZNF488, TPRG1L, CENPVL3, ST14, ESPN, GBA2, HIP1R, TMT1B, CAMSAP3, PNLIPRP2, CRAT,
ARRB2, CIMAP2, TBX10, RP11-77K12.7, MAPK13, GPA33, NDRG1, CRYBG2, TTC7A, SLC25A20, SEMA6C, CAPN15, PDX1, ZER1, PKP3, FUT3, PPP1R16A, GRK2, CHRM4, PLEKHA6, NHSL3, IL22RA1, GOLT1A, GMDS, TTC22,
ACE, RNPEP, VIPR1, LGALS2, CORO2A, RP11-644F5.15, ACTG1P22, DOT1L, MNX1, PBLD, SLC6A20, NEURL3, AC004754.3, AOC1, BNIP5, RASL11A, CIDEC, SYNPO, TRIM14, HNF4A, MYO1D, HPCAL1, TPSG1, AQP12A, DENND1C,
GAK, MFN2, C1orf116, MMP28, PLEK2, FBXL6, EPB41L4B, UBA7, FA2H, TMEM132E, CHAT, TJP3, ADI1, MAPK3, PLEKHS1, SDCBP2, ASPDH, SEMA3B, ZNF511-PRAP1, GEMIN8P4, C2CD2L, FHIP1B, MAST3, DHDH, MUC3A

Transcription factor: MLXIPL (MLX interacting protein like)
